# Pyridine-2,4-dicarboxylic acid

Organism: Homo sapiens
Source: DSigDB
Evidence: PubChem bioassay activity

Targets (6):
- TACC3 (transforming acidic coiled-coil containing protein 3)
- NR0B1 (nuclear receptor subfamily 0 group B member 1)
- BAZ2B (bromodomain adjacent to zinc finger domain 2B): Potency 6.3096 uM
- ARNT (aryl hydrocarbon receptor nuclear translocator)
- SIX1 (SIX homeobox 1)
- GAPDH (glyceraldehyde-3-phosphate dehydrogenase)
